DDX11L8 (Homo sapiens): relations recorded in curated interaction databases

DDX11L8 interacts with ARHGAP25 (BioGRID) [PMID 26186194]; AVIL (IntAct/BioGRID) [PMID 28514442]; CCNJL (BioGRID) [PMID 26186194]; CDC16 (IntAct/BioGRID) [PMID 28514442]; DCAF15 (BioGRID) [PMID 26186194]; EIPR1 (BioGRID) [PMID 26186194]; F9 (IntAct/BioGRID) [PMID 28514442]; HAVCR2 (IntAct/BioGRID) [PMID 28514442]; IL17RA (IntAct/BioGRID) [PMID 28514442]; ISLR (IntAct/BioGRID) [PMID 26186194, 28514442]; LIPH (BioGRID) [PMID 26186194]; NRG1 (BioGRID) [PMID 26186194]; OLFM4 (IntAct/BioGRID) [PMID 26186194, 28514442]; PLAUR (IntAct/BioGRID) [PMID 26186194, 28514442]; PRKN (BioGRID) [PMID 35509820]; RFPL4B (BioGRID) [PMID 26186194]; SH2D3C (IntAct/BioGRID) [PMID 31980649]; SKAP1 (BioGRID) [PMID 26186194]; TP53 (BioGRID) [PMID 32807901]; TPCN2 (IntAct/BioGRID) [PMID 28514442]; VWA5A (IntAct/BioGRID) [PMID 28514442].